Gene list: dorsal periolivary nucleus
Species: Mus musculus (genes given as human orthologs)
Database: Harmonizome dataset Allen Brain Atlas Adult Mouse Brain Tissue Gene Expression Profiles
Set type: tissue
Association: gene-tissue associations by differential expression of gene across tissues
Measurement: gene expression by in situ hybridization

High expression (864):
EI24, ALKBH4, ANO4, STC1, OR4C45, DIAPH3, SYT15, SAMD3, NUBP1, TTN, CTXN2, PRR14L, POPDC3, YTHDF2, HOXD9, TTLL9, SPSB2, UBR1, RPA2, TAS2R60, TMIGD1, MTO1, ALLC, C1QL4, MVK,
SAMD11, INSC, KCTD15, ARRDC5, GSTM3, SGCA, UNKL, LYSMD1, ZNF605, NEUROG1, ARRDC3, HSF2BP, SPMIP9, CTDSPL, POU2AF2, ERP27, HOXB9, PGR, PPP4R1, ZSCAN22, DHRS3, NSUN3, KLHL15, B3GNT7, COL14A1,
LETMD1, SLC7A2, GPR143, CLPB, MUC6, GALR2, TATDN1, SPACA7, NUDT7, BICDL1, TOPBP1, C3orf38, GPAA1, BTBD1, ITPRIPL1, ADGRG7, MLANA, EXOC2, UGGT1, RBM46, WDR41, COQ7, IL36A, PRAP1, CA1,
GMNN, MVB12B, FLNC, NCBP3, EID3, GSDME, NDUFS6, WWC2, EDA2R, BORA, GTF3C5, FKBP11, SMIM8, NDUFS3, ZNF48, SYNCRIP, LGSN, GSDMD, SPATA16, GET3, SPACA3, G0S2, OR51I1, STYXL1, CDCP2,
DNAH8, ZCWPW2, CASP14, PRSS37, SLC9D1, PTPRU, TOB2, SIAH3, SURF6, ZNF296, FES, MAP3K11, PDCD11, YWHAQ, ITGB4, MRPL12, DIS3, RAB30, GPR75, EMILIN3, WDR5B, MMP13, LSM4, ADAM9, SPINK5,
PARP3, TNFSF14, MECOM, ARHGEF18, LRBA, P2RY2, ZDHHC9, SACK1B, MRPL39, GJA3, MAPRE1, ICAM4, EIF6, LENG1, SURF2, C19orf81, LRAT, RFK, NFATC2, OR52B4, CD48, PAPPA, DNAAF11, PNKP, KCNK9,
ADGRG2, NDUFB4, NOP9, MOGS, EIF5B, GPHN, H1-3, GTF2F2, HUNK, GLRA4, CALCB, TPD52L3, PWWP2B, RAB3IL1, FAM89B, MAP3K13, TLCD2, ZFP1, UPK3BL1, PCYOX1L, MS4A5, GLB1L, AEN, HMOX1, FPGS,
ERICH1, SGPL1, YEATS2, ATP8B1, PLCE1, ZNF790, LPP, SPR, KLHL24, PFKFB2, SLBP, VAC14, NSUN2, BLMH, PIGH, BTF3L4, DEFB116, ZNF18, PEX16, SIAE, CFAP221, TMEM143, KAT2B, SOWAHD, SARM1,
OCM, ACBD3, COQ10B, GZMH, SMIM12, ASIC5, MRPS21, PRAM1, CLIC6, BHLHA9, COX10, S100A1, RGL2, TYW1, AXIN1, MPLKIP, DNAJC15, ZZZ3, LMO2, CBR1, PGLYRP2, CDV3, KATNIP, PPP1R14A, NDUFAB1,
VWA8, DPYS, RWDD4, SP7, PRMT3, ARMH3, LRSAM1, ADAMTSL5, THUMPD1, WDR11, SSUH2, ZNHIT1, NOD1, HSD17B13, NSUN5, FARSA, SPDYA, RUBCN, BPIFB6, PRRG4, TRIM39, ATP5PF, TARS1, HDDC2, USP44,
CD209, DDIAS, ZSCAN21, UBR7, CPNE1, ARB2A, PTCD2, PTGES3, FOXD2, AGAP1, NXNL2, GPR180, VTA1, ARHGAP24, LOC390937, BRIX1, BANK1, RAB8A, LOC100130301, ITGA1, MFAP5, SNX8, IARS2, ACTR1A, LSM3,
TMEM140, EXOSC2, XKR9, MAPK6, ZBTB25, SCAMP3, IP6K3, EHMT2, FLT4, CHMP3, ARL14EPL, ZIK1, RABGEF1, HSD3B2, ZNF750, S100A14, SLC18A3, MIEN1, SEC24C, MRPS35, TMEM80, ADRA2B, BUD23, SLC45A3, POMT1,
MFSD6L, AGMAT, FAABTP, FLT1, GCNT1, SLC7A6, CLEC4A, OAS1, DHDH, IRAK3, RNF216, AKAP10, METAP1, PHLDA2, MROH9, DUS1L, BFAR, SLC7A5, EIF4E2, RINL, WDR76, NR2C2AP, OR8D4, HSD17B2, MRPL20,
TBC1D31, EDF1, P2RX3, NR1D2, PIGQ, COL13A1, IMMP2L, UGT1A6, CCDC186, ZMAT2, TGM1, OR11H6, SEZ6L2, AP3S1, CCDC81, FAT1, TICRR, ZNF169, CYP24A1, KLB, TIRAP, SHISAL2B, LBH, SLC10A3, TRAF1,
GOLT1B, MSANTD3, KRT25, RNF181, PDGFB, RARS1, MRS2, HLA-A, EEA1, LGALS1, HSPB2, ACBD5, DPAGT1, MTRES1, ADORA3, MPV17L2, MTF1, TBX6, CNTN6, FABP6, SLC11A2, ZCCHC2, IL33R, RETREG1, ITSN1,
INTS2, MTRR, LRRC27, NFKBIB, NMUR1, MRPS22, PROSER1, ABCC12, KCNA1, CNOT2, DHX34, SLC33A1, STX6, SSR2, EID2, ZDHHC19, PRMT2IP, SMG9, ARMCX2, CDK15, SIGMAR1, NUP210L, DDRGK1, APOBEC2, DMAP1,
SPRYD7, THOC3, CYP2U1, AFM, BCL2L13, NCAPD2, ASTE1, NGDN, ASB9, LCP1, ALS2CL, FTSJ1, LGMN, OR2T8, CCDC198, MACROD1, TRIM42, TUBB4A, PPL, BLTP3A, DLGAP5, TPGS1, SMU1, GFI1, DDA1,
LUC7L, TIMM10, OPA3, SIRT5, ABCD1, WEE2, LMO1, SPATA19, PFN2, ICAM1, GPT, RRP12, DBX1, STK31, GRIN3B, UFC1, DCAF10, RAB7B, SPP1, EFNA4, GALK1, CCDC22, EHD1, GNGT2, XIRP2,
CXCL16, RELB, TSKS, CISD2, ACSS2, FBXO2, SART3, NUAK1, SERPINI2, IL18RAP, BRI3, IL2RA, ZZEF1, TMEM219, KRT13, WDR18, ABCC2, DBP, HS3ST1, ITGA3, NAPRT, RPL37, STAT3, EPHB2, MME,
GPC2, GAS1, TMEM50B, KIF5A, PIGV, RAB13, ATP6V1G1, ZC3H11D, SNRPB2, MAPK8IP2, CREB3L1, COL9A1, PAIP2B, TMTC1, SOCS5, EDN3, DTYMK, TREX2, GDAP2, PFDN1, ARHGAP22, LDHC, STEAP4, ABO, INTS1,
MNAT1, TAF6L, ADAMTSL3, HYCC1, RPAP1, ACOT12, UFSP2, UGCG, MRPL51, RAX, GRHL2, CHD9, LATS1, GCGR, SUFU, CNN1, STC2, SLC7A10, GTF2B, BCL7B, HIGD1C, NPAS3, N4BP2, RALB, YTHDF3,
PHF1, TXNDC9, GOLIM4, HMG20B, STK32A, KGD4, IZUMO1, SLC30A4, YWHAB, TFB1M, CHCT1, RFC1, FLVCR2, CMC2, UBE2M, POLE3, GNE, GFI1B, RBM17, NFKBIE, OLFML2B, ALKBH6, SPTY2D1, PCYT2, TEX46,
ZMAT5, PROKR2, CAPRIN1, GSTA3, MZT2A, TRIP4, SLC35H1, EMILIN2, KDELR2, LAMP5, THOP1, CPT1B, TMEM184B, ZFP36L2, CDC34, C1QTNF5, CR2, CDKN2D, FANCD2, BSG, ARHGAP21, TSC22D4, HES6, CDX2, RNASEH2A,
S100B, PEX5L, KIF12, STAP1, NAB2, SMAD6, TAGLN3, TAFA4, TAS2R41, NUAK2, AGPS, SYK, USP25, GRP, CRYGD, NOTUM, SPTLC1, TNNI1, TMEM147, FN3K, CPSF2, ORC5, STMN3, TGFB1I1, ISG15,
UCKL1, PAFAH1B1, CBX3, SMURF1, SLC16A1, SHC4, BCL2, TGIF2, LGI2, TAOK3, TSPO, C8orf33, COLEC10, KCNH2, ANKRD49, UFD1, EYA3, PIGZ, PAPSS1, DIPK1A, HOXD8, ZNF251, QDPR, TUFM, IL17A,
HOXB13, ZNF507, NAA10, MMP9, ITPRIP, ODF4, PFN3, CSRNP1, CDC25C, TMEM14C, BBLN, VCPKMT, BCR, TRARG1, USP6NL, PPP1R3G, CYP51A1, SERINC5, SEC11C, ADAMDEC1, ITSN2, EFEMP2, TRNT1, MTAP, FCHSD2,
NMB, KIAA1614, FASTKD1, KASH5, SLC6A9, RAB2B, DPPA4, ZNF627, HMGXB3, TRAK1, SLAIN1, LMAN2, COX16, AQP9, PRELID3B, EHHADH, ADAT1, USP54, OR13C8, MAP1A, ST3GAL3, TMEM86B, PTGR1, CUL4A, MCC,
ERBB2, IKBKB, P2RX5, C16orf54, UBLCP1, ADAM19, DDX28, LZTS2, TBC1D2, HDAC1, TMPRSS5, TBC1D2B, PLXNA3, TRIM50, FASTK, CMTM5, SEC31A, LOC730159, RGS19, PPM1J, WDFY1, METRNL, PRDX1, ATP2A3, SERPIND1,
TMEM38B, SCRT1, FEZ1, WNT2B, RPS6KA6, RHOG, PKD1L3, VDAC3, IHH, TP53BP2, TM2D1, CCDC8, SBNO2, ENO3, NOL12, NAV1, TYMS, ZNF436, SLC9A8, MPST, TREM2, BCKDK, ZBTB1, IL17RB, BNIP3L,
FGF18, ERCC5, TRMT5, MRAP2, CLTA, MPPE1, CD302, TALDO1, KRT28, RABEPK, HTRA1, LRP3, VWA1, SLX4IP, ZNF367, PLLP, BCL6, PDE6B, UBE2V1, AVPI1, SHROOM1, KTI12, ANAPC13, TTI2, UTF1,
CD300C, PCOLCE2, DVL1, ZNF24, BCL6B, RIPPLY2, CD93, TMEM125, E4F1, WDR46, MATN3, RPL12, PDGFRL, TNK1, PNPLA2, FSIP2, SNX20, KDF1, DACH2, GPR108, DNAJC24, PELI3, OAZ2, NDUFB9, SLC51B,
FRYL, SLC4A2, TMEM120A, VARS1, SVIP, JUND, EXOG, DNPEP, LYNX1, FGF19, CCL21, RCAN2, CAVIN1, DVL2, EMC6, CACNG5, CYP7A1, ACTB, DBH, AHCYL2, OMA1, REEP5, PELO, TPGS2, NCOA2,
SLC2A5, SYNC, PIGB, FRMD4B, ANGPTL2, FZR1, LRFN3, CKB, GPATCH11, TMEM71, DNAI7, GJD2, DLX1, CCDC102A, SLC18A1, CENPF, NR4A2, RNF126, VMO1, ANKRD11, SLC38A2, ASB13, MPND, DYNLT4, TK1,
LYPLA1, LIMS1, VIPR2, CAMSAP3, RPS6KB1, ACSM5, KY, KDM3B, RNF168, APLP1, TIGD3, SNX14, TRIM54, CASR, PARD3B, CASS4, HMBOX1, PICALM, TMPRSS3, COPS7B, MSX2, ATP6V0A1, NBR1, FZD1, SOX15,
CELA1, DRC2, TBC1D10B, KIFC1, QPRT, NUDT22, ATP1B3, PLS1, PGAP6, CLDN18, LHX2, MSLN, ABT1, TM4SF4

Low expression (718):
GPR20, ZNF865, CYYR1, DCLRE1A, MAP3K10, THEMIS, SPMAP2L, ZFP41, DNAJB13, OR6A2, MOV10, PATE2, NT5C2, GTPBP1, GIPR, SNX33, C11orf91, TLCD3A, UNC5C, SH2D7, DBX2, ZNF551, P2RY1, FIRRM, UCHL5,
SMURF2, GCM2, IL5, GPR15, HIF3A, NPFF, TCFL5, KRT18, ADAMTSL1, SLCO2A1, DRD1, MPPED2, DDX6, SAFB, NDST1, FXYD3, PRDM14, UCMA, SPHK2, NHLRC2, PDZRN3, BRD2, FOXF2, KDM2A, COLGALT1,
OSGEP, KCTD12, NR2C2, GARIN1B, SAR1A, CUZD1, PKP4, PCK1, GBP5, MYOD1, SOCS2, CTSG, KLHL41, ASCC1, PCDHGA7, KAT2A, KCTD14, KDM6A, TRAM1L1, VPS13B, RCVRN, TVP23B, RGS12, SIPA1L1, C1QB,
RS1, MPDZ, CD3D, FAP, APH1B, SPNS3, PCDHGA3, FITM1, STAG3, CSNK2A2, KCTD20, ANKRD34A, SNX15, MMD, LOC102288414, ARID5A, CLCN1, TMEM52, ADAP2, UGGT2, ADAMTS20, CCDC90B, KMT5B, EDN1, OR4D6,
CRMP1, ARHGAP32, STUM, SYT1, PCMTD2, SHOX2, CNPY1, CASP7, CNEP1R1, FCGR1A, KL, EMC2, SYCP1, PNLIPRP2, UBA2, PBX2, PTCRA, SP2, PTPDC1, DLG3, SS18, GMIP, NT5M, DAXX, ATF5,
CCBE1, KCNF1, PRSS57, CIMIP4, CIMIP6, GPA33, WSB2, NALCN, AP5B1, SPMAP1, GOLGA2, TRPC7, UNC5D, LURAP1, SNAI1, GCFC2, DDOST, C7, IER3IP1, ZNF280B, TSNAX, SLC25A38, RIPOR2, SRSF6, NEMP2,
H2BW2, TCP11X2, RNF215, ARGLU1, GANAB, PRPF38B, GALNT15, FAM53C, TAF6, PHF3, GLCE, IL5RA, DPY19L3, NRARP, SMPD3, SUCO, CSTF3, BBX, TFAM, KPRP, HACL2, RBKS, BTNL2, URM1, SUMO2,
PPRC1, CPNE2, NEB, LYPD5, DEUP1, OSR2, RB1, TRIO, CNTNAP3, ZNF668, SMARCC2, ANKRD60, TRAT1, SGIP1, MPZL3, LAMB1, DZIP3, CHCHD4, FAM110D, RARG, RALGAPB, ALPK3, DDX19A, JAG1, BRDT,
QSOX2, CCDC59, SERP2, IRAK4, CCDC138, SCP2D1, CCDC117, PDX1, C12orf57, RER1, CLPX, TCP11L2, RIBC2, C6orf15, METTL8, ZNF445, GARNL3, COQ4, TLNRD1, EPHA3, AMELY, TLE6, FBXL19, SETDB1, ANKS1B,
UHRF2, SUCLG2, PCDHGB7, PPP1R11, SREK1, AJAP1, IRF5, RASAL3, LYPLAL1, WIPF2, SETX, ANAPC16, RFLNB, ATXN7L1, PPP1R3D, KHSRP, MYO9B, H2AC15, DERL3, CEBPD, CDON, ZNF786, L3HYPDH, RPRM, C8orf76,
NCOA3, HPS1, KMT2C, DLC1, PUM2, CPSF7, SEMA3G, DESI2, ZNF846, STOX2, CHST11, AGK, HDAC4, MAP3K19, ECRG4, DLX6, RAB12, SNRPD1, FSHR, SSNA1, KLHL3, PDCD4, PBXIP1, SENP2, HSPA2,
HIPK2, ZBTB35, KLF6, RNF169, SLC25A44, ETV5, SLC7A1, NLGN3, WNT16, FRMPD2, SCGN, HNRNPC, PDE5A, HECTD4, NSL1, GAS2L3, GASK1B, TULP3, KRT79, FRMD6, MC3R, MTRF1L, IFIT2, MORF4L2, DXO,
LONP1, VHL, GPR35, SPG21, EXT2, MPP7, KRTAP15-1, EPS8L2, CCER1, STX17, SUPT5H, HYOU1, SLC35F3, PCDHGA5, FRAT2, ALDH6A1, CNOT8, LARGE2, JHY, NEUROG2, ARHGEF39, EGLN1, TMEM217, C16orf96, SPATA20,
LMBRD2, FILIP1L, BRCC3, GRIP1, TIPARP, SERPINA7, ZKSCAN1, ZNF316, LAG3, MAP4K1, CHRM5, BARHL2, IL1RAPL2, QPCTL, KRT6B, GAL3ST3, ABCC4, MYF5, MLST8, SSR4, B3GALT1, FAM124A, CFAP97, LOC152586, RIC1,
ARSB, SLC1A3, PHEX, IFT38, TOLLIP, RNF114, CUL1, HENMT1, PLEKHA4, WDR73, CLK4, ARHGEF25, SPATA24, ERO1A, SEC16A, HNRNPF, C1QTNF9B, CFP, MRPL11, L3MBTL3, AP3B1, SPATA32, TSPAN5, ASB11, JADE2,
USP34, NT5DC3, KYNU, TRAPPC11, GPR3, PSME3IP1, ZNF579, SLC22A16, TES, PIBF1, EEPD1, SLC6A19, EIF5A, IL20RA, NOAZFP, VPS33A, ARMC10, ETF1, FGF5, SDR16C5, SEPTIN12, FXYD5, DENND1A, CLP1, MRPL40,
ZMYM4, ANO2, COG3, PNMA2, SULF1, SMAD9, ZNF641, GBE1, TTYH3, PRSS21, CD300LD, MTHFD2L, AUTS2, CRX, SP3, UGT2B17, FKBP5, SRI, COMMD3-BMI1, AIF1, KRT24, PDSS1, FMN1, OR1M1, FAM174A,
TCN2, SLC52A2, PAX4, ZNF585A, EFNA1, GOLPH3L, NIPAL2, CDC16, EFTUD2, RYBP, COL19A1, SMAGP, SELPLG, RTCB, IFTAP, CHRAC1, FGF13, HSD17B1, OSR1, HIVEP2, UNK, SAMD8, STEEP1, SRSF1, RTL4,
RPP25L, OPN3, PRR14, AQP2, RETREG2, PADI3, SPRED2, LIPN, CCR8, CTH, ZFP36L1, GRIK4, RAI1, HELZ, OR51A7, VSIG8, CNPY4, CDK5RAP3, PEX11A, SSB, TMEM91, AP3M2, ACKR2, EML5, ACAP3,
CCNY, PRKX, ZBTB37, NKTR, ZNF616, MIB1, FADD, LACC1, FGD5, CCK, PLEKHG6, ZNF25, SMAD2, RBBP4, OR13J1, SPAM1, CLEC18B, PGGT1B, CTDSP2, SASH3, SELE, TRIM65, STX5, AWAT1, ARL6IP5,
PPT1, MIXL1, DNM1, MAP7D3, NUP153, KIAA0825, PABPC4L, ZAP70, RNF43, AHCTF1, CAND2, RGS8, REC114, SLCO6A1, METTL13, NAP1L3, SAP30BP, EDNRB, KRTCAP3, MGAT2, ID2, UNC80, IL12RB1, RGMA, EGR2,
MMP12, ZNF76, C17orf75, FSD2, YJU2, SYNJ2BP, HOXA7, SLC25A21, CNFN, AMDHD1, USP29, CFAP157, FAM167A, RILPL2, LY6G6C, GMEB2, DDX31, RBM10, NOP58, HK3, DNAL4, RAI14, DCTN4, TXNL4B, TRIML1,
IGFBP4, RIPK3, DIDO1, FLRT3, SH2D4B, ITGB2, SRSF10, PRDM10, ISX, RNF38, MMP24, CYP46A1, CDH15, MOCOS, TMEM67, SCARF1, LAMA4, SLC2A13, RBM15, CLMN, NWD2, COL8A1, SLC15A3, EVI5, TOM1L1,
OBP2B, FOXC1, CPXM2, LRRC56, ZC3H4, UBE2Z, SLC16A11, LYAR, TYRP1, MRPL17, LINGO2, SRSF9, UTP14C, TBC1D7, NLGN1, SEC63, ACVR1B, PROX1, ZIC2, PTPRA, DMRTB1, SYBU, LAMP3, WDR54, ITIH4,
ADAM20, TERB1, XRRA1, NT5E, TRIM11, FLNA, TNRC6B, NOP2, FXYD7, NUP155, BAZ1A, ARFGAP2, DCDC1, MPP2, SLC9A2, MYEF2, KLF15, IFT56, MICAL2, ARPC5, TMEM82, CTSF, RPRD1A, PPP1R1A, AGL,
SLCO2B1, PPP1R21, INPP4A, ZDHHC11, CHM, NPAS2, SSH1, PRRG3, SLC22A6, NANOG, XKR8, ADNP, VGLL3, IP6K1, DLG2, SEC31B, SPOUT1, ZNF597, GON4L, RPP40, PWWP2A, FAM89A, MND1, FBXW9, FCSK,
FAAH, KBTBD7, WDR44, ADAM18, RSPH6A, PNN, NEDD8, NCBP2, TJP1, AGAP2, ADCY4, SUMO3, TRIM38, HDAC10, CCND1, NAA20, SEC61A1, PDZD11, TAS2R14, RUVBL1, ZNF32, SIRT4, R3HDM4, UBTF, RHOT1,
HYKK, NRROS, EIF3L, CXCR1, SOWAHA, WIZ, TCEANC, WFIKKN2, MARVELD1, TMTC2, APOLD1, TMEM139, RDH10, CDK11A, INS, SRSF11, CTLA4, MB21D2, BSND, CDK9, DOCK7, LLGL2, NWD1, STK38, HEG1,
GLDC, SLC60A1, ZNF496, FZD3, TROAP, SRPX2, ZNF512B, CCNT1, RAB33A, NGRN, SRSF2, TRIL, MED17, CIMIP5, ZSCAN29, PCDHA7, GIGYF1, RBFOX2
